Organism: Homo sapiens
Source: Harmonizome dataset DisGeNET Gene-Disease Associations
Set type: disease
Association: gene-disease associations curated from genetic association studies
Measurement: genetic association by data aggregation from genome-wide association and other genetic association studies

Genes (54):
- ALB (albumin)
- ARSI (arylsulfatase family member I)
- BEST1 (bestrophin 1)
- CD5L (CD5 molecule like)
- CD69 (CD69 molecule)
- CORO1A (coronin 1A)
- CYP2D6 (cytochrome P450 family 2 subfamily D member 6 (gene/pseudogene))
- DLG4 (discs large MAGUK scaffold protein 4)
- DNMT1 (DNA methyltransferase 1)
- DNMT3B (DNA methyltransferase 3 beta)
- EBPL (EBP like)
- ELK3 (ETS transcription factor ELK3)
- ENOSF1 (enolase superfamily member 1)
- FMR1 (fragile X messenger ribonucleoprotein 1)
- GADD45B (growth arrest and DNA damage inducible beta)
- GGT1 (gamma-glutamyltransferase 1)
- GGTLC3 (gamma-glutamyltransferase light chain family member 3)
- GRM5 (glutamate metabotropic receptor 5)
- GRM7 (glutamate metabotropic receptor 7)
- GRN (granulin precursor)
- GTF2I (general transcription factor IIi)
- HDAC2 (histone deacetylase 2)
- HDAC6 (histone deacetylase 6)
- HNF1B (HNF1 homeobox B)
- KAT7 (lysine acetyltransferase 7)
- KDM5B (lysine demethylase 5B)
- KMT2C (lysine methyltransferase 2C)
- MAP2 (microtubule associated protein 2)
- MECP2 (methyl-CpG binding protein 2)
- METAP2 (methionyl aminopeptidase 2)
- MVD (mevalonate diphosphate decarboxylase)
- NANS (N-acetylneuraminate synthase)
- NPY (neuropeptide Y)
- NPY2R (neuropeptide Y receptor Y2)
- NRG1 (neuregulin 1)
- OPN1SW (opsin 1, short wave sensitive)
- OPRK1 (opioid receptor kappa 1)
- OXA1L (OXA1L mitochondrial inner membrane insertase)
- OXT (oxytocin/neurophysin I prepropeptide)
- OXTR (oxytocin receptor)
- PDSS1 (decaprenyl diphosphate synthase subunit 1)
- PPP1R9B (protein phosphatase 1 regulatory subunit 9B)
- RECQL4 (RecQ like helicase 4)
- RGS2 (regulator of G protein signaling 2)
- SEPHS1 (selenophosphate synthetase 1)
- SLC6A4 (solute carrier family 6 member 4)
- SMS (spermine synthase)
- STX2 (syntaxin 2)
- SYN1 (synapsin I)
- SYP (synaptophysin)
- TBX4 (T-box transcription factor 4)
- TSC2 (TSC complex subunit 2)
- TSPAN31 (tetraspanin 31)
- ZBP1 (Z-DNA binding protein 1)

Set: Social Anxiety
Link: https://www.disgenet.org/browser/0/1/0/C0424166
